Gene set: G140
Species: Homo sapiens
Database: Harmonizome dataset Klijn et al., Nat. Biotechnol., 2015 Cell Line Gene Expression Profiles
Description: cell line derived from brain (Klijn et al., Nat. Biotechnol., 2015)
Set type: cell line
Association: gene-cell line associations by differential expression of gene across cell lines
Measurement: gene expression by RNA-seq

High expression (645):
P4HA2, CDCA2, PANX1, MIR3936HG, SLC22A4, CNTF, GMPPB, PCOLCE-AS1, CLMP, PCOLCE, CKAP2L, PLXDC1, SLC39A14, RCN1, TUBA1C, ZSCAN20, RGMB-AS1, RRP9, NEK10, CCNB1, SERPINE1, CKAP4, MMP19, COL16A1, C1R,
RGMB, SLC4A7, PLOD2, GFPT2, TICAM2, ATP2B1, FKBP14, RCN3, COL6A1, ATP2B1-AS1, CACNA1C, DRC9, B4GALT2, LOC100506990, RIN1, PSRC1, LRRC17, POLE3, CRISPLD2, TMED7-TICAM2, ADAMTS6, CEP164, NBPF8, P3H3, CMSS1,
TMEM158, COL6A2, PPIF, SERPINH1, ADM, PPP1R12A, LOC100507156, SUSD5, GXYLT2, CAPZB, SEMA3C, SNORD14E, NECTIN3, MMADHC, LOXL2, CIP2A, LRRFIP2, DOCK10, TIGD6, METRNL, TMEM237, ARIH2OS, WNT10B, MRTO4, COL5A1,
TMEM138, ABI3BP, CORO1C, CAMK2A, CDCA3, CTHRC1, KIF2C, HJURP, PARPBP, TRAIP, SSR3, TBL2, SNHG28, SACS, KIFC1, GPAM, KCTD9, NIM1K, LRIG1, EMC1, ENTPD4, C3orf18, PLEKHA3, WNT5B, PRKAR2A,
OSCP1, SMYD3, LOX, GMPPA, PSMD9, CENPE, COL27A1, OXSR1, PRR11, C1orf159, MIR1292, SCG5, ADAMTS4, CD82, TMEM234, LOC100131347, COPZ2, C1D, LOC124685, PPP4R4, ZFP91-CNTF, UBE2S, SNORD55, COL1A1, DLG1-AS1,
FBXO36, UBE2C, SGO2, KIF4B, UBE2J2, TMEM222, DNAPTP3, RNASEH1, RACGAP1, CEP43, EFEMP2, SNORA16A, XKR8, TROAP, CREB3L1, GTSE1, MYDGF, SPARC, ROBO1, STC2, DEPDC1, CCDC80, MIR658, MFAP2, COL5A2,
RPS10, RIC8A, NBPF10, MIR3655, SLIT2, KPNB1, GNB3, ATAD3B, ANKRD52, ZBTB17, COPRS, P3H1, GTF2H2C, ARHGEF40, HSP90B3P, HDLBP, COL5A3, BMP1, MXRA8, FNIP1, CPED1, SZRD1, SEC13, FBXO32, MIR4690,
TAF13, TTC4, EIF4E2, LSM12, LINC01465, GPX8, NT5DC2, OPN1SW, DRP2, SNORA6, TMEM263, MICAL2, CENPA, MAGOHB, MIR636, RND3, TMEM43, AMZ1, PLAGL1, C1orf174, PSD3, MROH7-TTC4, STOML1, PLPP3, SACK1D,
MTF1, PRICKLE2, SNORD14C, ALG14, GOLGA7, MGAT1, TMTC3, AURKA, SPC25, SLC39A13, ELK3, LIMS1, FKBP7, KIF18A, CNOT9, FOSL2, FAM167A, APPL2, SNORD14D, SNORD67, LOC100287837, LOC100130331, DIXDC1, SLC39A7, RPS10-NUDT3,
SNORA32, MTCL2, EIF4H, P4HA1, MIR3652, GORAB, PRDM4, STARD3NL, SNORA29, LOC100652925, ARHGAP11A, PMCH, PIF1, MIR1178, DNPEP, IL11, REEP4, PAPPA, TMEM45A, CDCA8, MINAR1, KPNA6, ITGA5, NKX3-1, DDX54,
SNORD75, GOSR2, DRAP1, TSSC4, TNC, NUDT6, LMNB2, DTYMK, SPHK1, ANKLE2, POGLUT3, HECW2, TUBB6, HMMR, VPS37C, PNO1, FGF2, DLEU2, CDC20, SH3PXD2A, BNIP1, HMGXB3, DHFR, NOTCH2, NDC80,
SNORD1C, GBP1, S100A3, RAB3B, VASN, PPP3CC, TARBP2, NBPF12, SLC35E4, SNORD56, CDC27, MFSD11, MIR1825, SNORD99, YKT6, STK25, POLR1E, GOLT1B, TRIO, FAM114A1, LOC401010, ST7-AS1, MOK, BRMS1, DENND5A,
SEC61A1, GLIPR2, MAP7D1, MAP4, PSMC3IP, DCLRE1B, STIMATE-MUSTN1, PLBD2, PDIA5, COL7A1, SRM, GADD45A, VKORC1L1, MIR3661, IGFBP6, QRICH1, CSRP2, GPN2, SNORD45C, EMILIN1, YIF1A, MIR3656, NAGK, RAB13, CYB561A3,
MYLK2, ULK4, TRAK2, CDK20, SATB2, LRP1, MIR4469, ARL4D, PSMC3, MIR877, TMEM115, IKBIP, SMTN, FLNC, DPYSL3, TMSB4X, RRAS2, FBXL13, EVA1B, ADGRA2, LOC100130172, WDR46, GINS4, CCDC15, EP400P1,
FLACC1, PHRF1, LINC01963, RABL3, INCENP, SH3GLB1, DSE, POLR3D, KDELR3, SSPN, COPS8, GLIPR1, BACE1-AS, NDST1, ATAD3A, PHAX, YIPF5, TPRKB, PODNL1, HSPB6, C1S, IPO13, SEC22B, SNORD46, LOC100507071,
RPL23AP7, PIK3CD, SNORD33, TRAPPC3, FMNL3, IMP4, CSRNP2, SNORD50B, RASSF1, RGS3, SH3BP5L, CENPS-CORT, PBK, CALU, GNRH1, KMT5A, GPR176, RPL23AP82, CEND1, GABPB1, LOC145694, DFFA, SLC26A6, CYTOR, ICMT,
CENPO, TDG, TP53TG5, LOC732360, SNORD74, ANKRD13A, SLC16A1-AS1, CNN3, CSF1R, SNORD26, STIMATE, SGO1, SNORD77, TMED9, STAC2, ZAN, SGTB, SNORD12, GEM, IRF2BP1, HNRNPH1, MFAP4, DRAM1, SNORA44, SOCS1,
STAG1, PRH1, POC1A, HCFC2, CEP290, RER1, TBC1D23, TMPO-AS1, SPEG, AAK1, CFAP73, ARMH4, CCDC85B, SNORD63, DUSP7, CARINH, SNORD28, TMEM39A, PDE6G, NEXN-AS1, TRPC1, NRXN2, H6PD, STT3A, MIR1304,
UHRF1, LMCD1, SLC35D1, SNORD50A, SNORD38B, SNORD30, CSKMT, PTS, C12orf43, LOC100652897, ARSB, FAM87B, MGAT5B, SERTAD2, RFT1, NUDT16, KIF15, SRRT, IFRD2, FZR1, CTSB, HMGN2, ZNF664-FAM101A, COL12A1, SNORA18,
TPMT, GPR68, POFUT2, RPSA, SLC16A3, IKZF4, SHCBP1, ERCC8, TSLIG3A, NRAS, CFL2, NDUFAF2, PPP2R3A, CIMIP7, SCYL1, IRF1, SNORD48, SLC25A38, GOPC, MTMR9, NRP2, ATG12, SPDL1, CENPT, SPOCD1,
FBXO24, WASHC2C, RUNX2, PLK1, SOD2, MUL1, SPEF1, CBARP, RBSN, RPF1, LHFPL2, PTPN23, ETS2, USP35, TPST1, BIRC5, DIPK1A, PEX14, ANKRD53, FADS3, KIRREL3, SNORA1, EEF1AKMT3, TOE1, RAD54L,
LGALS1, CCDC18, TOMM70, RECK, KIF18B, DHX16, HEATR4, SMAD5-AS1, PTBP2, MYPOP, TMEM167B, PLAUR, TULP3, SNORD27, SNORD6, LIMD1-AS1, FER, CACNA1A, NAV3, RARS1, RBL1, PSMD6-AS2, DDR2, GLT8D2, PPP1R27,
CDC25C, STAB1, TRDMT1, PTPRG-AS1, LOC283922, SNORA73A, PKD1L1, FGFR1, TMEM109, IFT57, LOXL3, SNORD19B, MIR1181, LIMD1, LRRC74BNL, CIT, SNORD78, KLRA1P, ZNF35, NLN, STPG1, RNF26, NREP, ZBTB20, FRMD6,
ADPGK-AS1, POTEJ, SNRNP27, AURKAIP1, ZNF697, TNS1, MON1A, ZCWPW2, GNL2, SNORD43, ARHGAP11B, RNASEH2B, LOC100287944, CERCAM, SNX21, KTI12, FTCD, SPACDR, GPATCH3, C11orf58, AKIP1, ATP2B4, HSP90AA4P, CEP89, MGLL,
PRRC1, EXTL3, NKIRAS1, ACVR1, SNORD29, SCARNA10, AHRR, SNORD20, TAS2R14, SLC2A5, KPNA2, BMP2K, SFXN5, CDK11A, PAQR3, DZIP1L, KLHL18, SDF4, SPSB1, LSMEM2, SMAD5, H3-5, LOC646471, MANF, TGFBI,
DBF4B, BIN3, LEPR, DHX37, IFT25, FBXO48, KCTD10, MIR637, NEIL2, SNORA52, ZNF197, GNRH2, SOAT2, NEDD4, LNP1, PIMREG, KDELR2, FSTL1, RBMS1, TMED7

Low expression (607):
ZNF33A, ZNF25, CACFD1, BMPR1A, HPS1, ZNF37A, NHSL1-AS1, SIGIRR, DDX11-AS1, CTC1, TIGD3, MOAP1, GPI, TM7SF2, GMPR2, ABCA7, MT-CO2, PARD6A, EXOC6, SEPHS2, LIPA, STXBP2, LOC439994, CDKN2C, ARRDC1,
ATAD1, RHOV, RNPEP, LOC389906, DLX4, NUDT14, ZNF792, SIRT5, LRRC56, SLC37A1, ITPK1, LINC01003, TEC, LPAR2, CHD7, PPCS, CC2D1A, PTER, SBK1, LOC554206, LIMK2, ANKRD19P, SLC2A6, CSTB, FAS,
SERPINF2, TMC6, LOC113230, LINC02210, METTL25B, LOC100288846, ZFHX2, NBEAL2, TK2, TESMIN, GMIP, GKAP1, MTUS1, BIK, DBP, TPD52, ZDHHC23, PROSER2-AS1, LGALSL, TMEM238, ESR2, LOC283693, CIMAP2, CARHSP1, DDX59,
PROSER2, NUTM2A-AS1, PIK3IP1, HDDC3, PGM5P2, RNF208, IFIT1, AP1G2, MIA2, ZFYVE28, SLC25A23, FLOT2, ARL8A, TTYH1, NR2C2AP, LOC100506411, PYGO2, ACBD4, ARHGAP27, SLCO4A1-AS1, TNFSF13, GDPD1, SYNGR2, ZMYND12, TTC9,
EML2, CA11, MARCHF2, SSPOP, TRAPPC8, SPATA6L, JAG2, LOC692247, PPP1R26-AS1, ZDHHC11, RNF32, BICDL1, BBLN, BCR, IPO9, TBX6, RAB11FIP1, IFIT2, TNFSF12-TNFSF13, TMEM185B, ZNF396, ZNF641, MIR4639, EFNA3, BCAN,
CNNM3, B3GNT4, LOC100505942, ADIRF-AS1, SMC1B, PIK3AP1, EPCIP-AS1, NIPA1, GCLC, ARHGAP30, LOC145783, ARF2P, HAGH, FES, ZDHHC14, N4BP3, GRIP1, PEX19, MAP3K1, EFNA1, SERPINB1, TMEM129, C22orf15, UBE2Q1, TRAPPC9,
NAXE, GATAD2B, SLC2A11, CYSTM1, TMEM38A, GRAMD4, ERMP1, SLCO4A1, AGTPBP1, LOC646778, MIR4701, RIMKLA, FAM199X, ZNF33B, SACK1E, ARHGAP45, FOXO1, ANXA9, ZSCAN16, E2F2, RTN4R, ZSWIM5, FUT1, PRKD2, NHERF1,
HSD17B7, ATP5F1A, NUDT7, ESCO1, MIF4GD, ELAPOR2, LRRC1, C1orf226, CCDC88C, NHSL1, TPSG1, GJD3, TLE3, RNF125, PPP2R5A, CHD5, TRMT2B, DNAH3, COX6B1, LMNTD2, LINC00921, ESPN, LOC100505549, RNF32-DT, LOC100653247,
RELCH, LINC00310, PPP1R13B, ARMC7, FANCL, LINC01011, ABCA17P, FGD4, CHRNE, SMAD2, RGS16, CFD, LNX2, UBR2, MIR9-3HG, MYBPC2, CAMSAP3, CPEB3, SPTB, AP2B1, ALDH5A1, LLGL2, VPS4B, SPTBN2, GDPGP1,
MINDY1, CCDC125, TGIF2, TBC1D10C, NARS1, EHHADH-AS1, RNF43, IFIT3, PSTPIP1, KHK, ZXDB, STX17-AS1, DUSP22, PIK3C2B, ZBED3, AIFM1, RPS6KA1, NAPSA, SWSAP1, VRK2, RMND5B, PKIB, SRCIN1, MAN2A2, MYO15B,
ZDHHC12, COMTD1, RASIP1, CEACAM1, STRBP, LAMP3, F11R, MYLIP, TMEM145, NLGN3, ZP3, DHRS11, C10orf95, SLC37A4, HAS3, GPSM3, FRK, CATSPERG, ZNF853, VAMP8, EMC10, RNPEPL1, AHCYL2, TMEM9, SH3GLB2,
TRIM27, LRP5, TMCC1, SCAMP5, H19, NDUFA3, GIT1, SDHAP3, LINC00999, FAM241B, SCAMP2, CABLES1, EML2-AS1, RNF167, GCNT2, WEE2-AS1, RHPN1, PARD6B, LYSET, GRIK5, ACOT13, YDJC, ZNF467, SLC60A1, ATOSA,
SDHAF3, TOB1-AS1, KLHL29, FAM8A1, TMEM219, DPP3, TOLLIP-DT, MBD2, CNFN, TLK1, GPAT2, SLC16A5, FAM222B, DENND11, SORL1, NUP210, RPS6KL1, CRHR1, RANBP17, MAP3K9, SLC33A2, PPP1R26, HSBP1L1, OFD1, MORC2,
MBNL3, PHLPP1, RHPN1-AS1, CGN, ABCC11, CBX7, MYO5B, CHCHD10, ECH1, CES3, MIR4742, LOC284600, SACK1H, C10orf95-AS1, SMAP1, IARS2, CENPBD1P, HNRNPH2, STAU2, SREBF2, PIP4K2C, TNK1, RABIF, WNK2, NPL,
PHKB, AIFM3, USP53, SYNE2, ERCC6, LRSAM1, NOXA1, LRRC37A6P, PTPN7, SLC35A1, LOC400927, TMEM102, AFTPH, POLR2I, ENSA, CYRIB, ZNG1E, TDRKH, DBNDD1, STX6, HCG11, ADCK2, MT-CO1, TECR, TMEM62,
ATMIN, ABCA3, PLPP6, ADAMTS13, SYT12, IQANK1, ARK2N, B3GNT2, ACTMAP, APRT, C2orf15, RASSF7, TMEM266, PRUNE1, TMEM216, LOC728613, LENG9, PRSS27, ZNF74, LRRC8D, SIDT2, SLC25A5, CATIP, NLK, ZCCHC2,
TES, ADCY6, SULT1A1, SLC38A1, PGPEP1, CD46, ABLIM1, PODXL, GPD1, SPOCK2, SLC25A4, ASCC1, ZNF815P, ETS1, IGBP1, TLE5, PDE4C, CASTOR3P, FAHD2CP, STOX1, SPG11, STAT6, APOBR, TNFRSF10A-DT, DENND4C,
FLJ22184, TGFBR3L, TAFAZZIN, MERTK, MGST2, CORO2A, PCBD1, CELA2B, C18orf32, SLC27A3, MGAT4A, TFEB, CCNJL, SLF1, DNAJC3-DT, CTBP1-DT, NPDC1, MCF2L, AKAP5, ZNF24, VSIG10L, PFKFB2, SNAP29, GALNT1, ZNF687,
CCDC183, C1orf116, PLS1, TNFRSF11A, ME2, RPS4X, ODAD1, RMND5A, LOC389765, MT-TP, FCHO1, NOS1AP, RFX5, F12, LOC100049716, ZNF518A, JUP, AQP3, NCR3LG1, AP1S3, RPL36A-HNRNPH2, AGPAT2, STX18-AS1, BTG2, ABHD14B,
LOC100294145, TMC5, UFC1, NMRAL1, PAQR4, DCLRE1A, UQCRC2, SNX10, ARFGEF3, KIAA1671, RPRD2, COQ9, NPAS1, PKN3, PPP1R15B, KLHL24, GOT2, ITPKB, PARVB, RAG1, ABHD3, LOC100507656, PIERCE1, HOOK1, ZNF554,
KIAA0040, SPRY1, SUSD2, CNDP2, RUSC1-AS1, CREB3L4, ISYNA1, BCAP31, DNASE1, FBXW4P1, ZBED3-AS1, STK24, SMIM22, PTPRCAP, SOX4, SLC16A8, IDE, MMUT, UBXN2B, MYO7A, ADGRL1, RNF113A, TMC8, HAP1, RFXANK,
FZD5, TPGS2, CADM4, PTP4A3, ANAPC16, MAP3K5, LOC100506499, BLTP3A, EPB41, LONRF3, SPINT2, BBS2, ARVCF, HMG20A, PROB1, EIF3K, GRIN2D, NKRF, MINK1, ATP13A2, NFKBIL1, NUDT19, PPM1A, PDCD2L, LOC100507258,
THYN1, FBXO9, IL27RA, PHF10, EIF3J-DT, CYP2R1, ABCA2, TMC4, TMEM106C, WNK4, PIK3CB, CRELD1, BCAT2, RNF138, SNAI3, SLC2A8, ECI1, MPZL3, PLEKHA7, ATP6V0A1, ERG28, PLEKHB1, RUNDC3A, G3BP2, CDC42BPG,
CHTF8, PADI2, HSD11B2, KRT18, LRBA, EHHADH, SULT1A2, ST6GAL1, EXPH5, BRME1, SC5D, KLHL31, CYP2D6, ARL13A, HINT3, PHYKPL, PDCD4-AS1, ICMT-DT, RAP1GAP2, UPK2, RREB1, N4BP1, GOLGA2P5, ST20-MTHFS, CYBA,
GCH1, INPP5J, TEX19, GARIN5A, RPRD1A, LGALS8, ARPIN
